Organism: Mus musculus
Source: Gene Ontology annotations
Aspect: biological process
Evidence codes: IGI genetic interaction

Genes annotated directly (2):
- Bak1 (BCL2-antagonist/killer 1): acts upstream of or within, IGI with Bax PMID:16055554
- Bax (BCL2-associated X protein): acts upstream of or within, IGI with Bak1 PMID:16055554

GO term: B cell negative selection
Any process leading to negative selection in B cells. Mechanisms of negative selection include anergy and deletion.
Identifier: GO:0002352
Synonyms: B lymphocyte negative selection; B-cell negative selection; B-lymphocyte negative selection
Parent terms: is a B cell selection
